MP_ABNORMAL_UMBILICAL_CORD_MORPHOLOGY
Mus musculus, MSigDB 2026.2.Mm, Mammalian Phenotype Ontology

any structural anomaly of the connective stalk between the fetus and the placenta

Exact source: MP:0001725

Members (48):
- Cdnf (cerebral dopamine neurotrophic factor)
- Slc25a20 (solute carrier family 25 (mitochondrial carnitine/acylcarnitine translocase), member 20)
- Tbx4 (T-box 4)
- Mthfd2 (methylenetetrahydrofolate dehydrogenase (NAD+ dependent), methenyltetrahydrofolate cyclohydrolase)
- 1700067K01Rik (RIKEN cDNA 1700067K01 gene)
- Adcy9 (adenylate cyclase 9)
- F9 (coagulation factor IX)
- H13 (histocompatibility 13)
- Samd1 (sterile alpha motif domain containing 1)
- Cert1 (ceramide transporter 1)
- Smad1 (SMAD family member 1)
- Rpgrip1l (Rpgrip1-like)
- Ift27 (intraflagellar transport 27)
- Chst11 (carbohydrate sulfotransferase 11)
- Gad1 (glutamate decarboxylase 1)
- Trp63 (transformation related protein 63)
- Bmp5 (bone morphogenetic protein 5)
- Pbx1 (pre B cell leukemia homeobox 1)
- Gm5544 (predicted gene 5544)
- Zmynd11 (zinc finger, MYND domain containing 11)
- Psph (phosphoserine phosphatase)
- Tcf7l2 (transcription factor 7 like 2, T cell specific, HMG box)
- D930028M14Rik (RIKEN cDNA D930028M14 gene)
- Adm (adrenomedullin)
- Vangl2 (VANGL planar cell polarity 2)
- Erf (Ets2 repressor factor)
- Pam (peptidylglycine alpha-amidating monooxygenase)
- Hoxa13 (homeobox A13)
- Nbea (neurobeachin)
- Nprl3 (nitrogen permease regulator-like 3)
- Brd2 (bromodomain containing 2)
- Lrp2 (low density lipoprotein receptor-related protein 2)
- Slc32a1 (solute carrier family 32 (GABA vesicular transporter), member 1)
- Fgfr2 (fibroblast growth factor receptor 2)
- Gpc3 (glypican 3)
- Ncoa2 (nuclear receptor coactivator 2)
- Atp11a (ATPase, class VI, type 11A)
- Adam10 (a disintegrin and metallopeptidase domain 10)
- Traf6 (TNF receptor-associated factor 6)
- Ramp2 (receptor (calcitonin) activity modifying protein 2)
- Cdh5 (cadherin 5)
- Trp53bp2 (transformation related protein 53 binding protein 2)
- B9d2 (B9 protein domain 2)
- Xpnpep1 (X-prolyl aminopeptidase (aminopeptidase P) 1, soluble)
- Col27a1 (collagen, type XXVII, alpha 1)
- Myh10 (myosin, heavy polypeptide 10, non-muscle)
- Dll4 (delta like canonical Notch ligand 4)
- Kctd10 (potassium channel tetramerisation domain containing 10)
